GO term: regulation of glutamate secretion, neurotransmission
Species: Rattus norvegicus
Database: Gene Ontology annotations
Description: Any process that modulates the frequency, rate or extent of glutamate secretion, neurotransmission.
Identifier: GO:1903294
Parent terms: is a regulation of glutamate secretion; is a regulation of neurotransmitter secretion; is a regulation of synaptic transmission, glutamatergic
Regulates: regulates glutamate secretion, neurotransmission
Child terms with annotated genes: positive regulation of glutamate secretion, neurotransmission (7)
Aspect: biological process
Evidence codes: IDA direct assay

Genes annotated directly (1):
- Slc38a2 (solute carrier family 38, member 2): involved in, IDA PMID:18832333

Further genes annotated to more specific terms (7):
- Dtnbp1 (dystrobrevin binding protein 1)
- Kmo (kynurenine 3-monooxygenase)
- Ptger2 (prostaglandin E receptor 2)
- Ptgs2 (prostaglandin-endoperoxide synthase 2)
- Rab3gap1 (RAB3 GTPase activating protein catalytic subunit 1)
- Snap25 (synaptosome associated protein 25)
- Stxbp1 (syntaxin binding protein 1)
